Organism: Pseudomonas aeruginosa PAO1
Source: Gene Ontology annotations
Aspect: biological process
Evidence codes: IBA biological aspect of ancestor; IEA electronic annotation

Genes annotated directly (4):
- pnp (polynucleotide phosphorylase): involved in, IEA
- rne (ribonuclease E): involved in, IEA
- rnr (exoribonuclease R): involved in, IBA
- rsmA (carbon storage regulator): involved in, IEA

Further genes annotated to more specific terms (1):
rppH

GO term: mRNA catabolic process
The chemical reactions and pathways resulting in the breakdown of mRNA, messenger RNA, which is responsible for carrying the coded genetic 'message', transcribed from DNA, to sites of protein assembly at the ribosomes.
Identifier: GO:0006402
Synonyms: mRNA breakdown; mRNA catabolism; mRNA degradation
Parent terms: is a RNA catabolic process; is a negative regulation of gene expression; is a mRNA metabolic process
Child terms with annotated genes: nuclear-transcribed mRNA catabolic process (1)
